CC214-2
Homo sapiens, Probes & Drugs

Targets (6):
- CSF1R (colony stimulating factor 1 receptor): biochemical pActivity 5.57
- MAPKAP1 (MAPK associated protein 1): biochemical pActivity 6.41
- MLST8 (MTOR associated protein MLST8): biochemical pActivity 6.97; cellular pActivity 6.41
- MTOR (mechanistic target of rapamycin kinase): biochemical pActivity 6.97
- RICTOR (RPTOR independent companion of MTOR complex 2): biochemical pActivity 6.41
- RPTOR (regulatory associated protein of MTOR complex 1): biochemical pActivity 6.97; cellular pActivity 6.41
